Phenotype: resistance to chemicals: increased (fenofibrate)
Species: Saccharomyces cerevisiae S288C
Database: Saccharomyces Genome Database phenotype annotations
Parent terms: is a resistance to chemicals: increased

Genes whose perturbation gives this phenotype (5):
- YPK1 (serine/threonine protein kinase YPK1): reduction of function, systematic mutation set PMID:34663920
- SAT4 (serine/threonine protein kinase SAT4): reduction of function, systematic mutation set PMID:34663920
- RPA43 (DNA-directed RNA polymerase I subunit RPA43): reduction of function, systematic mutation set PMID:34663920
- ECM22 (Ecm22p): reduction of function, systematic mutation set PMID:34663920
- RRT14 (Rrt14p): reduction of function, systematic mutation set PMID:34663920
